# proximal dendrite

Organism: Gallus gallus
Source: Gene Ontology annotations
Aspect: cellular component
Evidence codes: IBA biological aspect of ancestor; IEA electronic annotation

The dendrite of the dendritic tree that is closest to the neuronal cell body (the soma).

Genes annotated directly (1):
- GIGYF2 (GRB10 interacting GYF protein 2): is active in, IBA | located in, IEA

Identifier: GO:1990635
Parent terms: is a dendrite
